Organism: Danio rerio
Source: FishEnrichr library GO Biological Process 2018
Set type: genes annotated to a Gene Ontology biological process

Genes (80):
arih1l, asb5a, asb5b, atg10, cand1, cand2, cnot4a, cnot4b, dcaf15, ddb2, fbxl14a, fbxl15, fbxl5, fbxo9, hace1, hecw1b, huwe1, isg15, kbtbd12, klhl12, klhl21, lnx2b, LOC100334314, LOC794117, marchf5l,
marchf8, mib1, mib2, msl2a, msl2b, nedd4a, nedd4l, nedd8l, pdzrn3a, rad18, rnf115a, rnf141, rnf146, rnf181, rnf19b, rnf25, rnf7, sae1, si:ch211-212k18, si:ch211-256e16, sumo2a, sumo2b, sumo3a, sumo3b, trim2a,
trim2b, uba1, uba2, uba3, uba5, uba7, ubb, ubc, ube2a, ube2b, ube2j2, ube2ka, ube2kb, ube2r2, ube2s, ube2t, ube2w, ubr1, ubr2, ubr3, ubr5, ufm1, uhrf1, uvssa, vcp,
vhll, wu:fj30f06, wwp1, wwp2, zgc:101783

Set: itcha
